Gene set: ZFX
Organism: Mus musculus
Source: Enrichr library JASPAR PWM Mouse 2025
Set type: genes with a predicted binding motif of a transcription factor near the promoter
Resource: https://jaspar.elixir.no/

Genes (2500):
Hexim1, Slc24a3, Mex3c, Ncoa3, Cib1, CYP4F8, Memo1, Sncg, Foxh1, Vcp, Ghitm, Mogat2, Npc2, Smc3, Gstm1, ZNF236, Ankrd12, Crebbp, Tmem219, Dnpep, Muc5b, Efhc1, Tasor, Foxp3, Ahcyl1,
Vstm2l, Kif27, Sh3tc2, Upf1, Dtx4, Ear3, Ythdc1, Tbc1d5, Phf3, Parp1, Rab31, Mrpl18, Sts, Slc38a1, Mageb6-ps, Mcrs1, Acap2, Pik3r1, Nacc1, Lars2, Tmem183a, Ccdc85b, Gna12, Ndor1, Rnase1,
Snx9, Lrrc56, Qtman, Kctd6, Rbm26, Fcgrt, Dact1, Klf16, Tff1, Arhgap33, Btbd7, Champ1, Tbc1d2b, Kremen1, Lrfn4, Mapk14, Hspa12b, Pdia3, Hcn2, Tspan17, Trappc8, Fbxw4, Socs4, Arsg, Crtap,
Hccs, Marf1, Dazl, Pgk1, Kctd19, Ggh, Zfp280d, Trip10, Septin6, CYP2J2, Ahctf1, Vps72, TP53BP2, Cd70, Ehmt1, Ppp3ca, Nkapd1, Mtcl1, Pafah1b1, Ncam2, Krt84, Sirt2, Dusp28, Map3k15, Telo2,
Mpp3, MRFAP1L1, Cpne5, Insr, Coprs, Dgcr8, Nr2f6, Mast2, Gaa, Akap17a, Pds5a, Cacng2, Tmem95, Ckm, Atp1a4, Fbxo30, Hspe1, Hbp1, Vasn, Celsr2, Tfap2c, Raet1e, Ptpn4, Ppp4r3a, Commd8,
Il22ra1, Tmem240, OR8G5, Hdgfl1, Kcnk16, Mroh8, Usp33, Mzt1, Evi5l, Arhgef5, Epop, Raph1, Ssh1, DNAH7, Cers4, CES2, Plin2, Nherf2, Itgb4, Ablim3, Carmil2, Pmepa1, Dlgap4, Pik3r2, Kcne5,
Tmem256, H2bc13, Sack1d, Nup98, Catsper2, Magea10, Apol7a, Ube4b, Ankrd10, Rhbdl2, Slc6a4, Chchd7, Dnm3, Inka2, Acad10, Canx, Nkx6-1, UTP14C, Ndufab1, Tacr1, Prkd3, Dmtf1, Sycp2, Trpc4ap, Gtf2ird1,
Adig, Rtn1, Dnah9, Setd7, Lcn12, CYP4F2, Nfkbil1, Cops2, Tcp11l1, Mon2, Snrnp70, Cnot10, Bhlhe23, Zfx, Zfp74, Tab2, Anks3, Cenph, Ice1, Actn4, Satb1, Coa8, Stub1, Uso1, Dnai1,
Cmpk1, Phf10, Irak1, Vps13a, Rora, Slc25a43, Cacna1b, Cox6a1, Rcor3, Trex1, Hebp2, Trappc10, Cdpf1, Hand1, Il11ra1, Cenpb, Rbks, Dlst, Otud3, Tada2a, NLGN4Y, Zbtb8a, Ano8, Trpv4, Larp1,
Acaca, Cebpa, Kansl3, Trib2, Med13, Pik3ca, Ccny, Tle1, Gpr4, Zfpm1, Orc6, Siva1, Cpeb3, Megf9, Trim71, Taf4, Zbtb2, Dhx15, H1f5, Pdik1l, Rprm, Brat1, Cdc42bpa, Ccm2, Brd8,
Cdh17, Slc25a13, MORC2, Tmem229a, Mmp24, Egln2, Ptgds, Gpihbp1, Tpst2, Pfn4, Eef1e1, Krtap4-1, Hpd, Pdpr, Zbtb47, Atxn7l3, Zswim8, Stxbp3, Hs3st3a1, Srrt, Actr3, Drap1, Atp2a2, Cep250, Cadps2,
Arl4a, Mterf1a, Chpf, Fev, Entr1, Eif4g2, Pitx1, Grin2c, Ccar1, Gpr62, Kcnd3, Ank1, Kcng1, Ebf4, LILRB5, Sp2, Rmi1, Rnf141, Slc1a2, Mpzl1, Dpep3, Lrif1, Cbfa2t2, Ptprf, Nisch,
Pomc, Rap1a, Tmem201, Gp1bb, Rps23, Rars2, Cdk9, Nrbp2, Nt5dc3, Il1r2, Arih2, Dbf4, Mrpl37, Snx21, Faf1, Tgfbr3, Rwdd1, Zdhhc17, Ube2r2, Hsd17b8, Nkain2, Gmps, Arhgef11, Anks1b, Serpinf2,
Dctn6, Syncrip, Flii, Mogat1, Noxo1, Mxra8, Hoxd13, Tm9sf3, Fam222a, ZNF34, Rap1b, Gata2, Slc22a3, Tlx3, Acsl1, Relb, KIAA1614, Gldn, Ptgir, Myl9, Carm1, Slc27a1, Irf9, Golph3, Lrp5,
Nfxl1, Smndc1, Hnrnpu, Trp53rkb, Tmem43, Cul3, Tcea1, UGT1A3, Hmces, Obsl1, Camkk2, Adgra3, Srgap2, Nsmf, Cfh, Tmem134, Ccdc201, Tiam1, Rxylt1, Fam76a, Pgap2, Sgpl1, Sptb, Trim67, Hmgb2,
Hspa4l, Mafb, Derpc, Yy1, Tmem147, Ddx19b, Ecpas, Stx1b, Msh3, Prmt6, Cbx4, Stat3, Ipo5, Spata25, Elac1, Sumo1, Gtf3c4, Pzp2, Cdt1, Pdap1, Sema4f, Prr12, Suv39h2, Cpne2, Armc8,
ZNF7, Frmpd1, Zfp704, Sack1c, Clip1, Atn1, Top2b, Pck2, ZNF395, Mfn2, Efs, Ttc7b, Dll3, Dazap1, Itih3, Rnaseh2a, Tob1, Sacm1l, Slc25a39, Rims4, Evl, Sirpb1a, Epb41l1, Galns, H2al3,
Macir, Dcxr, Srrm1, Bsn, Foxj2, Ldaf1, Mylpf, Adcy9, SPIN2B, Serinc3, Myo9a, Baiap2l1, Ndst2, Doc2b, Hspd1, Spata2l, Ino80d, Il17rc, Itpr2, Jak1, Smurf2, Gngt2, Fyco1, Usp43, Slc15a4,
Plscr3, Tor1aip1, Lsm14b, Ang, Arhgap39, Pdk3, Tpmt, FAM72D, Sdhaf2, Igdcc4, Zfp423, Tafa5, H1f4, PWWP4, Dtx3l, Pth1r, Bbx, Sec22a, Rap1gap, Wdr3, Spsb4, Stau2, Tmem200b, Astn2, Mycbp2,
Dyrk2, Tmem64, Stip1, Rab9, Kbtbd3, Gjd3, Bltp2, Chic2, Gnl2, Gse1, Lysmd2, Msl1, Btnl4, Bmpr1a, Cebpg, Exosc3, Ide, Gdnf, Txndc15, Ube2j2, Cars1, Tcfl5, Nipbl, Astl, Dnaaf2,
Snx32, Surf4, Pink1, Draxin, Ist1, Zbtb38, Gps1, Niban2, Slc6a6, Ccne2, Sncb, Ccnj, Adss2, Med8, Ptpn11, Hdgfl2, Mafa, Tyw5, Ptger4, Rapgef1, Fam120a, Mettl6, Ralgps1, Zcchc14, Mycn,
Hlx, Mrpl40, Rassf8, Lbx1, Kazald1, Ddhd1, Pfkfb4, Msrb3, Rflnb, Phlpp2, Cers6, Myh9, Rreb1, Fmnl1, Mapkapk5, Macroh2a1, Pigu, Rnpep, Inafm1, Esrra, Irf2bp2, Rnf111, Ccdc122, Acvr2b, Slc25a15,
Tnfaip8l3, Prr3, C5ar2, Spata17, LOC102724023, Sack1h, Tsr2, Foxg1, Jph1, Pacs2, Arl14ep, Ago2, Sltm, Babam2, Pbx2, Ccnq, Ptk2, Slmap, Hid1, Satl1, Ccdc6, Prl, Ddx6, Prdm16, Capn5,
Lhx3, Zfand5, Cnksr3, Cdc42ep2, Ube2o, Slbp, Rnase12, Cdkn1c, Ccndbp1, Arf3, Carhsp1, Usp20, Ppp1r9a, Hnrnpll, Sbds, Abhd17a, Fstl3, Bcap31, Polr3h, Hectd1, Sox21, Mtarc2, Eps15, Mpped2, Klhl29,
Cand1, Tmem50b, Ubap2l, Crem, Txndc11, Rnft1, Rasl10a, Atp9b, Ptpmt1, Tmcc1, Acadm, Mybl2, Phf2, Col6a2, Hipk1, Hnrnpa0, Trio, Dnajc1, Snx25, Ttf2, Slc22a5, Ube2h, Ube2n, Bzw1, Blm,
Mical2, Isca1, ZNF429, Zfp64, Arhgef40, Hsf1, Pcsk9, Ptgr3, Pdzd4, Fbxo6, Slc25a47, Arap3, Rhbdl1, Srpk1, Map3k3, Des, Tmem259, Tmprss2, Riox2, Adamts1, Scara3, Catsperg2, Rassf3, Spint2, Sde2,
Notum, Tekt2, Ncln, Uhrf2, Lnpk, Fnta, Ulk1, Slc39a1, Xpo1, Dvl1, Rab3d, Dgkq, Higd1a, 2900026A02Rik, Arhgap8, Zfp367, Pdzd8, Cdc5l, Pdcd6, Itpka, Slc25a29, Alx3, Ybx1, Ankrd11, Cyp46a1,
Herpud2, Taf7l, Rcc1l, Cnot6, Asmt, Jazf1, Pskh1, Zdhhc16, Fam177a, Pth2, Sumf1, Dgat2, Elavl3, Nap1l1, Eif4e2, Dusp16, Plag1, Grik3, Vat1, Cep95, Hipk2, Trpv3, Brox, Plbd2, Orc3,
Dipk1a, Ubxn2a, Plxna3, Obp2b, Slc25a37, Mpv17l, Nudt6, Pard3, Agap1, Ttc4, Rsph6a, Tspear, Cyrib, Adcy5, Ddhd2, Arid2, Tcf24, Cep104, Palm3, Slc12a2, ZNF777, Mindy2, Rasa2, Lrrc58, Egr4,
Atp9a, Card10, Gdf9, Ythdf1, Krt2, Fbrsl1, Samd4b, Xxylt1, Rab7, Chst3, Rbx1, Adat3, Madcam1, Chst14, Plcl2, Tmem239, Gpr63, Map2k3, Tars3, Kmt2d, Kmt2b, Atp5mc3, Sec61a2, Krt4, Zfp512b, Cyp51,
Pacs1, Nova2, Misp, Ddx4, Etv1, Guf1, Brsk2, Tgfbr2, Cd5, Ncoa6, Ajm1, Myl4, Rbm6, Nploc4, Tmed10, Ttbk1, Foxs1, Kcna5, Cdc34, Bend4, Pdss2, Fgd4, Atp5f1e, Tmprss6, Spcs1,
Pde6d, Hoxa9, Ldhd, Rnf157, Fndc10, Adcy8, Ube3a, Vps54, Fam76b, Emc10, Fzr1, Pphln1, Gspt1, Ankrd28, Azin2, Slc25a36, Prkra, Shisal2b, Kcnh2, Stx4a, Zdhhc2, Ubtf, Ppy, Obscn, Aagab,
Gpatch8, Otulin, Hdac1, Foxd2, Ltbr, Nras, Zfp316, Lrrc45, Plpp6, Utp4, Mex3d, Med16, Pex5, Irx1, Arpc5l, Dglucy, Ttll11, Sox2, Gdpgp1, Lmo1, Plp2, Usf3, Ldb3, Psmd9, Zfp319,
Hnrnpc, Nap1l4, Lemd3, Atxn7l3b, Crlf2, Sptlc2, Slc17a7, Higd1b, Ube2z, Metap1, Mlec, Caprin1, Galnt9, Ncor1, Ube2v1, Map3k1, Rnf208, Pnpla2, Dhx34, Marchf5, Magi2, KRTAP4-3, Depdc5, Gas6, Gcnt4,
Fibcd1, Malt1, Rras2, Ppp1r3f, Gbx1, Insyn2a, Kpna3, Rfxap, Plekhg2, Caskin1, Diaph3, Usp46, Rab10, Cdc42se2, Ralgps2, Kpnb1, Kif20a, Orai1, Aplp1, Cdx1, Tram2, Kmt2c, Alx1, Adnp, Smarcc1,
Fndc3b, Slc71a2, Taok1, Sel1l, Ccdc24, Nhp2, H4C15, Rnf149, Gas2l1, Dazap2, Piwil2, Fbxo28, Snai1, Fbrs, Agap3, Nipsnap2, Matn4, Spmip3, Tpcn1, Selenon, Tax1bp3, Nhs, Ecrg4, Lin54, Tmed7,
Tmem25, Map4k2, Casq1, Potefam1, Styxl1, Psph, Gfer, Cyba, Kcnq2, Sft2d2, Gnl3, Ranbp9, Idua, Dcaf15, Syce3, B4galt5, Usp28, Mau2, Gsk3a, Rrbp1, Stk39, Tmem72, Ece2, Xpo7, Entpd4,
Bcl11b, Bcas1, Dsel, Rimkla, Etnk2, Bpnt2, Sqstm1, Camk2n1, Rab14, Azin1, Fgf20, Fbxw20, Ypel5, Cdk1, Mtrf1l, Nub1, Erc2, Slc30a4, Scaf4, Ankrd44, Chml, Mtmr7, Mylk2, Sowahc, Ppp1r1a,
Sox8, Larp1b, Sema4d, Serp1, Xpo6, Lonrf1, Trappc14, Dlx5, Ankrd50, Maz, Unc119b, Mcat, Yap1, Klhl26, Pik3r6, Slc22a23, Eif2a, Smg7, Tex19.1, Emc8, Ilk, Faim2, Twsg1, Grpel2, Asap1,
Ddx41, Rrn3, Pigl, Shd, Csrnp1, Srsf7, Mrgprx1, Rps6ka1, Smg1, Htatsf1, Epb41, Myo18a, Elavl1, Tamalin, Cdc42bpg, Zmynd12, Tra2b, Spop, Cops7b, Dusp2, Lgals12, Fut4, Gdf7, Npepps, C1qbp,
Prkar1b, Cltb, Atp5f1c, Axl, Foxp4, Entpd2, Atp2b4, Nlrp3, Sqor, Ucn2, Rock2, Rrp36, Lama5, Szt2, Qser1, Fbxo4, Fmnl3, Zmiz2, Mcm7, Rela, Clic4, Tardbp, Vps37d, KRTAP10-11, Dock7,
Ptbp3, C1ql1, Ccna1, Zc3hav1l, Phyhd1, Tmem168, Pde1b, C1qtnf12, Plxnd1, Ncoa7, Cd209a, Or4c15, Sox13, Wdr26, Epx, Piga, Snx22, Acot7, Agrp, VN1R5, Nubp2, Nprl3, Pitpnm1, Glul, Setd3,
Plch2, Adarb1, Usp38, Aldh3b1, Rpl14, Pou3f2, Sart3, Map4k5, Plxna1, Trarg1, Chpt1, P3h4, Parvb, Creld2, Atg16l2, Rab11fip2, Smim1, Garin5a, Hes5, Sema3f, Trmt10c, Nfix, Fem1c, Eif3a, S100a2,
FAM25G, Lman2l, Pspc1, Exd1, Sanbr, Mapkbp1, Mtss2, Ss18l1, Wfs1, Fam89a, Tbc1d9b, Fam217b, Ilkap, Arrdc1, Aoc1, Dennd5a, Kcnh4, Dipk2a, Ak8, Acadl, Trp53i13, Cycs, Atrx, Dmpk, Nmrk1,
Pitpnm3, Lnpep, Tspyl2, Tbkbp1, Ctrl, Zfp592, Sptbn5, Ahnak2, Nefh, Fkrp, Cyp27a1, PPP1R2B, Klrg2, Lrp12, Msh6, Unc13d, Cela2a, Ptpru, N4bp1, Stim1, Ccdc74a, Phb2, Ptprt, ZNF233, Nlrp4e,
Gpc3, Zdhhc1, Tex30, Topaz1, Rsrc1, Bag5, Hsd11b2, Samtor, Rdh16, Suox, Prr22, Creld1, Dhx30, Rims2, Gltp, Ntsr2, Onecut1, Trpc1, Bcam, Cbfa2t3, Lnx1, Bspry, Mgrn1, P4hb, Cstb,
Rasef, Ptprs, Nfkb1, Paxbp1, Zmym2, Pcgf6, Pkd1, Itga5, Ppp2r5d, Snrpb, Tmem203, DYNLT1, CSHL1, Marveld1, Ubtd2, Morf4l1, Dchs1, Ptpn23, Lrp8, Gbp6, POC1B-GALNT4, Cdc50b, H6pd, Usf2, Usp6nl,
Pou2af1, Thap3, Snap91, Atp8b2, Msl2, Nudt16, Gpd1, Nudt11, She, Vars1, Map2k2, Gnpat, Cttn, Eea1, Tusc1, Tbc1d8, Phc1, Ctnnal1, Sema6b, Slc45a4, Lzts1, Amfr, Plxnb3, Abt1, Abcg4,
Hspa1b, Asf1a, Cuta, Notch3, Lman2, Eif5a2, Rab43, Sumo2, H2ac4, Abcb9, CTAG1B, Sec16a, Pgap4, Atpaf2, Wtip, Atox1, Rtl6, Sycp3, Ccser2, Mpped1, Dlat, Tmem198, Dnajc21, Eif3h, Ampd2,
Haus4, Fbxo11, Kctd11, Relt, Loxl4, Ugp2, Thsd4, Stard7, Prpf4, Cers1, Snx5, SIAH1, Dag1, Fam20a, Acp4, Atxn2l, Ankrd46, Dtd1, Coro1c, Agpat3, Tram1, Wwc2, Ankrd13d, Ccdc92b, Gtpbp1,
Mpc1, Bud31, Hsd3b1, Zfp551, Podxl2, Zdhhc13, Paqr4, Ttyh2, Trip11, H2ac19, Lrp3, Peds1, Brd10, Tbl1x, Gtf2h4, Atp5mc2, Tnpo2, Grk2, Spred3, Soat1, H1f10, Klc3, Uap1l1, Steap2, Pagr1a,
Ero1a, Kdm4b, Ptp4a1, Zfp24, Mnmip1, Apeh, Ube2ql1, Fasn, Tbx3, Pvalb, Med12, Agpat2, RBMY1D, Rab11fip5, Kcnk4, Oxld1, Hsp90ab1, Lrp6, Ptk6, Kdm1a, Slc30a1, Chst1, Cntfr, Tlx2, Pxk,
Prkca, Lrit1, Brd7, Ric1, Slc35a3, Cyb5r3, Lonp1, Nptx1, Ap3s1, Septin10, Nde1, Aff4, DEFB4B, Strbp, Phc3, Zfp746, Trim9, Scaf11, Cndp2, Dlg5, Zbtb7c, Psmc3ip, Tmem250, Tead1, Tspan13,
Ppp2r3a, Gli3, Dgkd, Tmem185b, Ric8b, Slc18a3, Rufy1, Stx3, Ifnar1, Atp1b3, FAM9B, Arl3, HLA-DMA, Secisbp2, Ppp1r3d, Zfp609, Stat5b, Jmy, Rnf169, Ythdf2, Ski, Prmt1, Sulf2, Cdkn2c, Dcaf5,
Rfc5, Fam229a, Sorl1, Kif20b, ZNF292, Hacd1, Rab5b, Ranbp17, Cox4i1, Tex13b, Prrg3, Tfam, Rabl6, Dusp12, Elof1, Aph1b, Rab2a, Tjap1, Lrrc42, Arhgap21, Cdc27, Rpl26, Dnmt3b, Sp3, Snrpd3,
Trp53i11, Colec12, Nanos1, ALPP, Rnf138, Pdk4, Scube1, Pja2, Parp10, Vti1b, Limk1, Dio3, Abhd8, Cobll1, Ephx2, Ftcd, Bicc1, Pip5k1c, Gna11, Itfg1, Piezo1, Rhno1, Ube2s, Asph, Ggnbp2,
Man1c1, Nckipsd, Bbip1, Sdr42e2, Arrdc3, Itprid2, Ccdc158, Slc1a4, C1ql4, Tmem65, Rps21, ZNF780A, Cd200r1, Zbp1, Alkbh3, Gsdma, Bora, Zbtb46, Sfrp5, Znrf3, Anapc11, Homer2, Ubqln2, Mtmr9, Jak2,
Ppp2r5e, Rnf7, CLDN34, Stt3b, Ubl5, Trabd2b, Cimap1b, Dhrs11, Capn15, Itpripl2, Fzd9, Smarcd2, Agxt, Sbf2, Mpg, Fcho2, Lgalsl, Mcrip2, Ldhb, Lemd2, Map3k9, Hnrnpd, Rev1, Fbxl20, Esyt1,
Ccdc149, Vav2, Lurap1l, Nt5c2, Scarf2, Mn1, Spaca1, Bag2, Srf, Smad7, Smim20, Raver2, Mcmbp, Ahcy, CORO7-PAM16, Large1, Sec13, Rab3a, Fbxl17, Isca2, SLC60A2, Slc22a4, Nkx6-2, Wdcp, SFTPA2,
Mthfr, Unc5b, Ppfia3, Tuba4a, Smurf1, Mef2a, Smim19, Fsaf1, Sec22c, Nalcn, Map4k4, Myo15b, Snta1, Nmt2, Chst10, Tbx2, Ak1, Rsad1, Sox18, Slc5a11, Prcc, Hibadh, Xylt2, Radil, Siah2,
Sh3glb2, PRR23B, Sccpdh, Grid1, Crb2, Ppp2r5c, Myorg, Inpp1, TCP10L, Vapa, Mecp2, Rrp1b, Pgpep1, Fam219a, Ubtd1, Kcmf1, Pals2, Mtcl2, Cbx3, Tom1, Prelid3b, Slc60a1, Septin5, Gnai3, Aff1,
Adrm1, Gapdh, Mtmr3, Hnrnpab, Alg5, E2f1, H1f8, Frmd6, Pierce1, Sel1l3, Arnt2, Zfp768, Wnk4, Rrp8, Brwd1, Irx2, Dnajc13, Dis3l, Phkb, Itpkc, Nanos3, Ebf3, Cib2, Kat7, Rcbtb1,
Prdm5, Cep85l, Acaa2, Ltbp4, C8g, Rxrb, Pkdcc, Slc27a3, Rapgef4, Tead3, Agpat1, Ak3, Nrip1, Ntn3, Endod1, Tlk1, Dus1l, Orm2, Bptf, Zfyve9, Hpcal1, Faxc, Tpgs2, Uhmk1, Marchf6,
Celsr1, Dock3, Rala, Rpgr, Stk24, Faim, Robo3, Tmem271rt, Epha1, Dcaf11, Dbnl, Tctn1, Plekha3, Mb21d2, ZNF853, Rhpn2, Plod2, Ap1m2, Elf2, Vegfb, Rims1, Mgme1, Pcf11, Pfn2, Kcnab2,
PRAMEF7, Rps27l, Usp1, Actr2, Slc4a11, Lysmd4, C2cd4c, Mvb12b, Rnf170, Gal3st3, Or6b3, Afg1l, Sox12, Dnajc5, Rpain, Dmrtb1, Phpt1, Tmf1, Dennd2a, Ascl1, SERPINA1, Acly, Fzd1, Uck2, Or2ag2,
Bard1, Arl6ip1, B4galt2, CYP3A5, Sart1, Rbm8a, Usb1, Rnf19a, Spcs3, Pip4k2c, Eeig2, Setd4, Lrch1, Lbp, Etv5, Zfp687, Atp8b3, Ptgr1, Coro1b, Mdh2, Igsf3, Ggn, Txn2, Klhl17, Lhfpl3,
Ptprm, Ctnna1, Add1, Acd, Degs1, Cdc42bpb, Enoph1, Fignl2, Mapk1ip1l, Rexo2, Dcun1d3, Grik5, Glb1l2, Pabpc1l2b, S1pr2, Uba52, Hipk3, Dscam, Ubxn6, Pan3, Cdk13, Zranb1, Hmx3, Slc38a3, Zbtb21,
Gpr61, TCL1B, Lgals1, Gramd2a, Klrc1, Ttyh3, Mbd6, Enc1, Lacc1, Lmf1, Rb1, Pomt2, Dock6, Topors, Tmub1, Myef2, AW554918, Dynll2, Maco1, Akt1, Vps35, Soat2, Abr, Slc16a8, Gdf5,
Klhdc8b, Sarm1, Lcat, LPA, Zmym4, Lrrc32, Sugp1, Cnksr1, Plk3, Deaf1, Rhbdd3, Anp32b, Ctsz, Bloc1s4, Prss38, Hbq1a, Stk38l, Dtx3, Slc25a23, Tmprss12, Polr3c, Bnip3, Trappc2l, Txndc16, Catsper3,
Zswim6, Kcnb1, Tmem47, Cct8, Rnase13, SPDYE21, Slc6a16, Bcl6, Alyref, Mta1, Gapdhs, Purb, Angptl8, Zfand6, Luc7l3, Gzmb, Syde1, Nfyb, Adam10, Antxrl, Arhgef17, Klf15, Atxn1l, SUPT20HL2, Cd6,
Srr, Ap3d1, Tmem141, Vangl1, Cwc22, Nr5a1, Lonrf2, Noazfp, Zdhhc21, Slc9a7, Ezh1, Anp32a, Eif2ak4, Yaf2, Scn5a, Cyb5rl, Nfil3, Fbxo44, Obi1, Fank1, Crtac1, Lrrc10b, Gpc1, Mplkip, Lrig1,
Zkscan2, Fbxo33, Ap5z1, Pdxdc1, Cbln1, Napg, Rrp7a, Tpm1, Hspa5, Dusp22, Keap1, Sos1, Usp27x, Bpifa1, Slc25a35, Zbtb4, Atp8b1, Lrfn5, Arid3b, Otud4, Pex13, Cmtm4, Dhdds, Wnk2, Prdm11,
Pcdh1, Hdac2, Mmachc, Zbtb39, Ackr4, Efna2, Kif19a, Gdap2, Mapk6, Dph1, Slc25a3, Pparg, Stx16, Ubqln4, Strn3, Etf1, Pcdhb16, Izumo4, Rheb, Nppc, Akirin1, Baiap3, Rapgefl1, Rsph1, Ndufv2,
Fkbp3, ARPIN-AP3S2, Ndst1, Gprin1, Mafg, Nsg1, Kcns3, Tcf20, Usp48, SLC22A9, Repin1, Klk1, Gdf15, Sdk2, Sh2d1b1, Csnk1d, D5Ertd579e, Nptxr, Chka, Ei24, Arrdc2, Brip1, Rasip1, Spag17, Rnf215,
Uba3, Ube2m, Cyb5a, Agrn, Usp24, Atp6v0e2, ZNF280B, Ppp5c, Usp7, Retreg2, Nlk, Prnp, Ncor2, Frat1, Hoxd9, Cldn19, Smarce1, Cdk2ap1, Il17ra, Cbx6, Hebp1, Fam241a, Zbtb33, Usp32, H1f7,
Rbm33, Kif13a, Vrk2, Atf7, Nuak2, Kcnc1, Pitpnm2, Deup1, Cfap68, Rragc, Scube2, CCL21, Cables2, Cdk6, Pxmp2, Spart, Sox14, Ttll12, Bex2, Garem1, Lin9, Usp34, Fbxl18, Micall2, Rtn4r,
Wnt6, Spesp1, H2bc4, Fdx2, Slc39a6, C2cd2, Mrc2, Pde4c, Foxp1, B4galt1, Begain, Sdc3, Pkn2, Fam110a, Chd3, Metrn, Hnrnpul1, Slc1a5, Fnbp1, Zfand1, Zmynd19, Cst3, Zfp280c, Pcbp3, Slc6a8,
Suv39h1, Urb2, Ergic2, Ncoa2, Maml1, Arl8a, Sirt7, Pygo1, Cd248, Vegfc, Ppm1m, Smim24, Rai1, Exoc3l, Gpbp1, Mipep, Rin3, Slc35g2, Atmin, Serpinb6a, Fbxw8, Camsap1, Ankrd52, Adcy2, Prrc2b,
Nudt19, Smad2, Acvr2a, Chrna4, Gja3, Capn2, Cpxm2, Wwc1, Sec14l2, Gkn1, Smim29, Heca, Mgat4b, Usp12, Cdc42, Ccin, Gmeb1, Smarcb1, Szrd1, Smad3, Rps15a, Drd2, Pom121, RSPH3, Ulk2,
Psen1, Carnmt1, Macrod2, Spindoc, Gnai1, Tmem151b, Zcchc3, Cdk5r1, Slc6a20b, Ilrun, Msi1, Pde12, Echdc3, Ints11, Clip2, Defa6, Gpr153, Tigd3, Pmm1, Epn2, Pwwp2b, Six2, Cep350, St8sia5, Rell1,
Adar, Boll, Impdh2, Sox30, Cdv3, Scrib, Dclk2, Kpna6, Pmpca, Ercc8, Numb, Def6, Dffb, Ccdc124, Fes, Rgs9bp, Colec11, Rnf139, Map7d1, Zcrb1, Kpna2, Klf2, Jkamp, Galnt15, Hras,
Kat6a, Rcor2, Aprt, Hpn, Abi3, Kcnk18, Rnf115, Mob2, Cep126, Cdh2, Zfp318, Slc26a4, Med13l, PNMA6F, Arl5a, Cabp1, Ptpra, C1qtnf5, Nkx2-4, Cripto, Cdcp1, Dstn, Arpc1b, Sugct, Arhgef28,
Arih1, Cdh4, Usp3, Kif26b, Acta2, ZNF438, Cpped1, Ptprj, Cnbp, Avpr2, Abcc8, Nbea, Hnf1a, Slc31a1, Gnai2, Lsm11, Ccdc112, Pkmyt1, Pih1d2, Kcne1, Clk3, Cmtm7, Snx29, Nfkbia, Zfp661,
Skil, Spata3, Tmem80, Oxr1, Pikfyve, Ccnk, Rbck1, Ubl4a, Btg2, D2hgdh, Cux1, Zbtb18, Rab5c, HBA2, Fam186b, Pdia6, Rad51ap2, Senp2, Lztfl1, Cacybp, Mrm1, Spata2, Jam3, Spire1, Foxm1,
Maneal, Gucd1, Cpq, Gamt, Krt79, Dlc1, Wiz, Tomm34, Tbx4, Sh3bgrl3, Mnd1, Pdzd2, Atosb, Atp1a3, Ccdc137, Inhbb, Rnf146, Stxbp6, L3mbtl3, Eif4h, Kin, Pard6b, Cdip1, Msantd5, Rpl35,
Slc25a40, Wdr82, Dnaaf8, Unc13a, Dicer1, Ube2d2a, Bax, Scamp1, Shank3, Egr2, Ube2i, Fbxo41, Chrd, Cabp7, Cpeb1, Tapt1, Inpp5e, Snd1, Dhx9, Son, Leng9, Fndc4, KRTAP4-5, Ctcfl, Akap8,
Hsd17b1, Prdm15, Csta1, Parp12, Kmt2a, Camta1, Tbc1d10b, Clock, Ube2d1, Itm2b, Hapln3, Spryd7, Fam151a, Mpp2, Hspg2, Abcb10, Sfr1, Grsf1, Stkld1, Mlycd, Rhobtb3, Dagla, Pdilt, Ubr5, Klf13,
Spry2, Tspan2, Icam5, Krtap29-1, Ssh3, Paqr3, Nop56, Chordc1, Lgi3, Chd6, Tspyl5, Asns, Neto2, Zfp451, Plxnb2, Cyth2, Fzd5, Smarca5, Sun2, Bdp1, Taf9, Gpr27, Ddx56, Wasf2, Nherf1,
Rab15, Hdgfl3, Thap4, Tmem151a, Zmym5, Aurkaip1, Gps2, Tcf7l1, Bnc2, Rab21, Ttc12, Tmem98, Gpm6b, Ngly1, Brf1, Sack1e, Mpz, Flvcr1, Gpt, Opn3, Tcf12, Rmnd5a, Pald1, Arrb1, KRTAP5-11,
Plekhf2, Ccdc85c, Clybl, Pigv, Rab11a, Camk2n2, Inpp5f, Snx3, Pabir1, Git1, Sac3d1, Zfp706, Acads, Rnf19b, Eif1ax, Brd1, Kcnk12, Gnpda1, Trp53inp1, Msx1, Fam78b, Sestd1, Jarid2, Yeats2, Loxl1,
Zfp653, Ppp3cb, SCGB1D1, Chtf8, Ift25, Nsd2, Scrt1, Usp42, Crtc3, Nkx3-2, Foxn2, Vps37a, Lyset, St3gal5, Cdc42ep1, Pdgfa, Hap1, Tns2, Zyg11b, Runx3, Tpd52, Sh3bp4, Nutf2, Msl3, Clcn4,
Galnt1, Calm2, Chmp7, Crocc, Slc7a8, Chchd4, Rnf126, Tex264, Bfsp1, Kcnmb4, Ninj1, Napb, Pemt, B4galt6, Tada2b, Eps8l2, Kcnh8, Rnf26, Orai3, Map3k10, Aspdh, Spaca4, Pcnx4, Il6ra, Ttl,
Foxk2, Sos2, Cdh15, Krtap5-2, Fbxl14, Tceanc2, Nipal2, Nprl2, Wdsub1, Samd4, RNASET2, Dgkh, Cacul1, Gmds, Spem1, Evx2, Apoc1, Kpna4, Tm9sf1, Cmip, Prpsap2, Mief2, Spryd3, Gyg1, Sav1,
Dlgap3, Pfn1, Prkaa2, Ndufaf2, Spns1, Cep70, Txndc5, Uap1, Sowaha, Nsmaf, Adam22, CYP2A7, Kcna6, Phf19, Atl2, Abcd1, Sfxn2, Tpm4, Apbb1, Macf1, Epha8, Mtrfr, Samd10, Rasd2, Pop5,
Tnnt3, Prob1, Mark4, LY6S, Tex44, Kdelr1, Zdhhc20, Fkbp4, Krtcap3, Gmeb2, Angptl2, Htr7, Map2k4, Ap1g2, Oas1b, Dhfr, Mef2d, Col5a3, Zc3h12c, Rab4b, Glis2, Egln1, Dip2a, POLGARF, Dnaja3,
Cibar1, Pcnx3, Otub1, Eps15l1, Bin2, Kif5b, Mesp1, Sap25, Aven, Icmt, Tmem63b, Tmem170b, Fzd7, Kctd13, Pip4p1, Rtl8c, Trappc9, Tkfc, Pkn1, Hey1, Psma7, Marchf9, Bltp1, Tbc1d12, Tmem121b,
Pstpip1, Dbn1, Slain2, Nrg1, Fbxw7, Prdm4, Ghrh, Slc23a1, Dnaaf5, Cdhr2, Mamdc4, Ffar1, Slc72a1, Galk2, Taf5l, C1d, Bcan, Slc35a1, Comtd1, Cptp, Slc16a6, LOC107987479, Vwa7, Ccna2, Myd88,
Pcyox1l, Tmem158, Dennd5b, Slc25a21, Usp36, Fhip1b, Gins2, Gmnn, Lpar3, Kdm2a, Cdk7, Rev3l, Ncs1, Plekhj1, Nup153, Tmem175, Pax8, Ablim2, Jag2, Cnih1, Rab11fip1, Mapkapk2, Mia3, Ubac1, Fndc3a,
SPATA31F1, Epor, Phip, Igf2bp2, Tent4a, Tspan18, Atf5, Gak, Pip4k2b, Gls2, Mfsd6, Foxl3, Llgl2, Wdfy3, Gipc3, Tbc1d22b, Nrtn, Mnt, Bcl7c, Wnk1, Nkd1, Zc3h18, Shld2, Peli3, Slc44a1,
Zfp574, Vegfa, Rab33b, Ccnb1, Elmo2, Dmbx1, Hook3, Ap5b1, Zmynd11, Creb3l4, Mycbpap, OR2A1, Dcaf12l2, SGO2, Ica1, Slc33a1, Ncoa1, Tnpo1, Mapk8, Xpr1, Trdmt1, Itga9, Tshz1, Sh2b3
